# NONMMUG011998

Organism: Mus musculus
Source: miEAA, NPInter mature

microRNAs (12):
- mmu-miR-1249-3p
- mmu-miR-199a-5p
- mmu-miR-199b-5p
- mmu-miR-34b-5p
- mmu-miR-34c-5p
- mmu-miR-449a-5p
- mmu-miR-449b
- mmu-miR-449c-5p
- mmu-miR-452-3p
- mmu-miR-499-5p
- mmu-miR-6339
- mmu-miR-874-3p
